positive regulation of endoplasmic reticulum unfolded protein response
Bos taurus, Gene Ontology annotations

Any process that activates or increases the frequency, rate or extent of endoplasmic reticulum unfolded protein response.

Identifier: GO:1900103
Synonyms: activation of ER unfolded protein response; activation of erUPR; positive regulation of ER unfolded protein response; positive regulation of erUPR; up regulation of endoplasmic reticulum unfolded protein response; up regulation of ER unfolded protein response
Parent terms: is a regulation of endoplasmic reticulum unfolded protein response; is a positive regulation of intracellular signal transduction; is a positive regulation of response to endoplasmic reticulum stress
Regulates: positively regulates endoplasmic reticulum unfolded protein response
Child terms with annotated genes: positive regulation of ATF6-mediated unfolded protein response (1); positive regulation of IRE1-mediated unfolded protein response (1); positive regulation of PERK-mediated unfolded protein response (1)
Aspect: biological process
Evidence codes: IEA electronic annotation; ISS sequence or structural similarity

Genes annotated directly (2):
- ERN1 (endoplasmic reticulum to nucleus signaling 1): involved in, IEA
- PIK3R1 (phosphoinositide-3-kinase regulatory subunit 1): involved in, ISS

Further genes annotated to more specific terms (2):
- AGR2 (anterior gradient 2, protein disulphide isomerase family member)
- ATF6 (activating transcription factor 6)
